Organism: Homo sapiens
Source: Enrichr library huMAP
Set type: proteins that physically interact with the named protein or belong to its complex
Resource: http://proteincomplexes.org/

Genes (12):
PES1 RPL11 RPL13 RPL14 RPL18A RPL21 RPL27A RPL3 RPL35 RPL7 RPS15 RPS4X

Gene list: SUPT16H
